PGLYRP2 (Homo sapiens): relations recorded in curated interaction databases

PGLYRP2 interacts with SGTA (IntAct/BioGRID) [PMID 32296183].